Organism: Drosophila melanogaster
Source: Alliance of Genome Resources curated wild-type expression

Genes expressed here (1):
- Poxn (Pox neuro): (embryonic stage, immunohistochemistry) PMID:1348214

Structure: metathoracic lateral Kolbchen lbd
Any Kolbchen (FBbt:00005199) that is part of some larval metathoracic lateral sensory cluster (FBbt:00007304).
Identifier: FBbt:00002771
Synonyms: metathoracic lateral Kolbchen lateral black dot; T3 lateral Kolbchen lbd; T3 lbd
Parent terms: is a larval metathoracic sensillum; is a lateral Kolbchen lbd; part of larval metathoracic lateral sensory cluster
